Organism: Homo sapiens
Source: Enrichr library PFOCR Pathways 2023
Set type: genes read from a pathway figure of a published paper
Resource: https://pfocr.wikipathways.org/

Genes (10):
- NEDD4L (NEDD4 like E3 ubiquitin protein ligase)
- SMAD2 (SMAD family member 2)
- SMAD3 (SMAD family member 3)
- SMAD4 (SMAD family member 4)
- SMAD7 (SMAD family member 7)
- SMURF1 (SMAD specific E3 ubiquitin protein ligase 1)
- SMURF2 (SMAD specific E3 ubiquitin protein ligase 2)
- USP11 (ubiquitin specific peptidase 11)
- USP15 (ubiquitin specific peptidase 15)
- WWP1 (WW domain containing E3 ubiquitin protein ligase 1)

Set: PMC7905169 F4
Study: PMC7905169
